Compound: PD179064
Species: Homo sapiens
Database: Probes & Drugs

Targets (4):
- OPRL1 (opioid related nociceptin receptor 1): cellular pActivity 7.67
- OPRK1 (opioid receptor kappa 1): cellular pActivity 5.77
- OPRD1 (opioid receptor delta 1): cellular pActivity 5.24
- OPRM1 (opioid receptor mu 1): cellular pActivity 5.67
